# RNA folding

Organism: Gallus gallus
Source: Gene Ontology annotations
Aspect: biological process
Evidence codes: IEA electronic annotation

The process of assisting in the covalent and noncovalent assembly of single or multimeric RNAs into the correct tertiary structure.

Genes annotated directly: involved in, IEA (4):
- NOA1 (nitric oxide associated 1)
- MCAT (malonyl-CoA-acyl carrier protein transacylase)
- ERAL1 (Era like 12S mitochondrial rRNA chaperone 1)
- IMP4 (IMP4 homolog, U3 small nucleolar ribonucleoprotein)

Identifier: GO:0034337
Parent terms: is a cellular process
